Organism: Homo sapiens
Source: Enrichr library PFOCR Pathways 2023
Set type: genes read from a pathway figure of a published paper
Resource: https://pfocr.wikipathways.org/

Genes (12):
- CCN2 (cellular communication network factor 2)
- FLI1 (Fli-1 proto-oncogene, ETS transcription factor)
- IL6R (interleukin 6 receptor)
- SMAD2 (SMAD family member 2)
- SMAD3 (SMAD family member 3)
- SMAD4 (SMAD family member 4)
- SMAD7 (SMAD family member 7)
- SP1 (Sp1 transcription factor)
- SP3 (Sp3 transcription factor)
- STAT3 (signal transducer and activator of transcription 3)
- TGFBR1 (transforming growth factor beta receptor 1)
- TGFBR2 (transforming growth factor beta receptor 2)

Set: PMC4131779 F2
Study: PMC4131779
